Organism: Arabidopsis thaliana
Source: Gene Ontology annotations
Aspect: molecular function
Evidence codes: IBA biological aspect of ancestor; IDA direct assay; IEA electronic annotation; IMP mutant phenotype; ISS sequence or structural similarity

Genes annotated directly (7):
- ACC1: enables, IEA; IBA; ISS PMID:7551584
- ACC2: enables, IMP PMID:25336520; IEA; IBA
- accD: enables, IEA
- BCCP2 (biotin carboxyl carrier protein 2): enables, IEA; IBA
- CAC1: enables, IDA PMID:7480350; IEA; IBA
- CAC2: enables, IDA PMID:9414551; IBA
- CAC3: enables, IEA

GO term: acetyl-CoA carboxylase activity
Catalysis of the reaction: ATP + acetyl-CoA + HCO3- = ADP + phosphate + malonyl-CoA.
Identifier: GO:0003989
Parent terms: is a CoA carboxylase activity
